Disease: Rhizomelic arm shortening
Species: Homo sapiens
Database: DisGeNET, all sources
UMLS: C1969532
Class: Finding

Score 0.1 to 0.3 (7):
SLC26A2 FZD2 GPX4 LBR KIAA0586 DYM CSPP1
